Organism: Mus musculus
Source: Rat Genome Database disease ontology annotations
Evidence codes: IAGP association of genotype and phenotype; IDA direct assay; IEP expression pattern; IMP mutant phenotype; ISO sequence orthology

Genes annotated directly (34):
- Tshr (thyroid stimulating hormone receptor): ISO from CTD PMID:17952073
- H2-Ea (histocompatibility 2, class II antigen E alpha): ISO PMID:12126634
- Igsf10 (immunoglobulin superfamily, member 10): ISO from ClinVar PMID:28492532
- Lrp2 (low density lipoprotein receptor-related protein 2): ISO PMID:10404822
- Tg (thyroglobulin): IAGP PMID:14657345; IDA PMID:21683551; ISO from OMIM; 2 more
- Il6 (interleukin 6): severity, IDA PMID:19301205
- Myh7 (myosin, heavy polypeptide 7, cardiac muscle, beta): ISO from ClinVar PMID:25741868
- Ifng (interferon gamma): ISO PMID:10560963
- Il4 (interleukin 4): ISO PMID:9892610
- Magt1 (magnesium transporter 1): ISO from ClinVar PMID:17576681
- Sorbs1 (sorbin and SH3 domain containing 1): ISO from ClinVar
- Zfat (zinc finger and AT hook domain containing): ISO from CTD; ISO from ClinVar PMID:15294872 | susceptibility, ISO from OMIM
- Tbx21 (T-box 21): treatment, ISO PMID:26523790
- Col1a2 (collagen, type I, alpha 2): ISO from ClinVar PMID:10027910
- H2-Ab1 (histocompatibility 2, class II antigen A, beta 1): ISO PMID:20825955
- H2-Eb1 (histocompatibility 2, class II antigen E beta): ISO PMID:12126634; ISO PMID:20825955; ISO PMID:21683551
- Gata3 (GATA binding protein 3): treatment, ISO PMID:26523790
- Chd5 (chromodomain helicase DNA binding protein 5): ISO from ClinVar
- Gja1 (gap junction protein, alpha 1): ISO PMID:8770903
- Gjb2 (gap junction protein, beta 2): ISO PMID:8770903
- Il17a (interleukin 17A): IEP PMID:17046971
- Ptpn22 (protein tyrosine phosphatase, non-receptor type 22 (lymphoid)): ISO PMID:22374238
- Bank1 (B cell scaffold protein with ankyrin repeats 1): onset, ISO PMID:24127308
- Ctla4 (cytotoxic T-lymphocyte-associated protein 4): ISO PMID:16352685; ISO from ClinVar PMID:25741868 | susceptibility, ISO PMID:14986169
- Obsl1 (obscurin-like 1): ISO from ClinVar PMID:25741868
- Cd4 (CD4 antigen): treatment, IMP PMID:1680568
- Vdr (vitamin D (1,25-dihydroxyvitamin D3) receptor): ISO from ClinVar PMID:25741868
- Gjb1 (gap junction protein, beta 1): ISO PMID:8770903
- Cic (capicua transcriptional repressor): ISO from ClinVar PMID:25741868
- Tnf (tumor necrosis factor): IMP PMID:17046971
- Psmb9 (proteasome (prosome, macropain) subunit, beta type 9 (large multifunctional peptidase 2)): ISO PMID:12189117
- H2-Aa (histocompatibility 2, class II antigen A, alpha): susceptibility, ISO PMID:12948297
- Mbl2 (mannose-binding lectin (protein C) 2): susceptibility, ISO PMID:19703233; ISO PMID:22360648
- Tlr3 (toll-like receptor 3): ISO PMID:15661832

Further genes annotated to more specific terms (10):
- C1s1 (complement component 1, s subcomponent 1)
- Cat (catalase)
- Cd40 (CD40 antigen)
- Cd40lg (CD40 ligand)
- Fas (Fas cell surface death receptor)
- Hspd1 (heat shock protein 1 (chaperonin))
- Icam1 (intercellular adhesion molecule 1)
- Il6ra (interleukin 6 receptor, alpha)
- Tnfrsf8 (tumor necrosis factor receptor superfamily, member 8)
- Tnfsf8 (tumor necrosis factor (ligand) superfamily, member 8)

Disease: autoimmune thyroiditis
An autoimmune disease of endocrine system that involves inflammation located in thyroid gland caused by the immune system reacting against its own tissues.
Identifier: DOID:7188
Synonyms: lymphocytic thyroiditis; lymphomatous thyroiditis
Parent terms: is a autoimmune disease of endocrine system; is a thyroiditis
Child terms with annotated genes: Hashimoto Disease (22)
